Organism: Macaca mulatta
Source: Gene Ontology annotations
Aspect: biological process
Evidence codes: IBA biological aspect of ancestor; IEA electronic annotation

Genes annotated directly (1):
- MIOX (myo-inositol oxygenase): involved in, IEA; IBA

GO term: inositol catabolic process
The chemical reactions and pathways resulting in the breakdown of inositol, 1,2,3,4,5,6-cyclohexanehexol, a growth factor for animals and microorganisms.
Identifier: GO:0019310
Synonyms: inositol breakdown; inositol catabolism; inositol degradation; vitamin Bh catabolic process; vitamin Bh catabolism
Parent terms: is a inositol metabolic process; is a polyol catabolic process
